# leukotriene-A4 hydrolase activity

Organism: Canis lupus familiaris
Source: Gene Ontology annotations
Aspect: molecular function
Evidence codes: IEA electronic annotation

Catalysis of the reaction: H2O + leukotriene A(4) = leukotriene B(4).

Genes annotated directly (1):
- LTA4H (leukotriene A4 hydrolase): enables, IEA

Identifier: GO:0004463
Parent terms: is a ether hydrolase activity
